# regulation of stem cell differentiation

Organism: Drosophila melanogaster
Source: Gene Ontology annotations
Aspect: biological process
Evidence codes: IGI genetic interaction; IMP mutant phenotype; ISS sequence or structural similarity

Any process that modulates the frequency, rate or extent of stem cell differentiation.

Genes annotated directly (5):
- gbb (glass bottom boat): involved in, IGI with smo PMID:28619819
- smo (smoothened): involved in, IMP PMID:28619819
- dpp (decapentaplegic): involved in, IGI with yki PMID:28619819
- yki (yorkie): involved in, IMP PMID:28619819
- asrij (asrij): involved in, ISS

Further genes annotated to more specific terms (18):
- Abd-B (Abdominal B)
- aos (argos)
- bam (bag of marbles)
- bru1 (bruno 1)
- C1GalTA (Core 1 Galactosyltransferase A)
- CycA (Cyclin A)
- enok (enoki mushroom)
- eve (even skipped)
- goe (gone early)
- Kdm5 (Lysine demethylase 5)
- lqf (liquid facets)
- mid (midline)
- N (Notch)
- nito (spenito)
- otu (ovarian tumor)
- Pdcd4 (Programmed cell death 4)
- pnt (pointed)
- Stat92E (Signal-transducer and activator of transcription protein at 92E)

Identifier: GO:2000736
Parent terms: is a regulation of cell differentiation
Regulates: regulates stem cell differentiation
Child terms with annotated genes: regulation of cardioblast differentiation (6); regulation of hematopoietic stem cell differentiation (1); negative regulation of stem cell differentiation (11); positive regulation of stem cell differentiation (5)
